GO term: TPR domain binding
Species: Gallus gallus
Database: Gene Ontology annotations
Description: Binding to a tetratricopeptide repeat (TPR) domain of a protein, the consensus sequence of which is defined by a pattern of small and large hydrophobic amino acids and a structure composed of helices.
Identifier: GO:0030911
Synonyms: tetratricopeptide repeat domain binding
Parent terms: is a protein domain specific binding
Aspect: molecular function
Evidence codes: IEA electronic annotation; ISS sequence or structural similarity

Genes annotated directly (3):
- STUB1 (STIP1 homology and U-box containing protein 1): enables, IEA
- HSP90AA1 (heat shock protein 90 alpha family class A member 1): enables, ISS
- SRP72 (signal recognition particle 72): enables, IEA
